GO term: metal-dependent deubiquitinase activity
Species: Aspergillus nidulans FGSC A4
Database: Gene Ontology annotations
Description: An metal-dependent isopeptidase activity that cleaves ubiquitin from a target protein to which it is conjugated.
Identifier: GO:0140492
Synonyms: metal-dependent ubiquitin-like hydrolase activity; metal-dependent ubiquitinyl-like hydrolase activity
Parent terms: is a metallopeptidase activity; is a deubiquitinase activity
Aspect: molecular function
Evidence codes: IBA biological aspect of ancestor; IEA electronic annotation

Genes annotated directly (5):
- ANIA_10182 (eukaryotic translation initiation factor 3 subunit F): enables, IBA
- ANIA_04492 (proteasome regulatory particle lid subunit RPN11): enables, IBA; IEA
- AN1270: enables, IBA
- ANIA_03003 (putative endosome-associated ubiquitin isopeptidase (AmsH)): enables, IEA
- csnE (protein csnE): enables, IBA
